Organism: Homo sapiens
Source: Enrichr library lncHUB lncRNA Co-Expression
Set type: genes whose expression correlates most with the named gene across public RNA-seq samples
Resource: https://amp.pharm.mssm.edu/lnchub/

Genes (100):
ABHD11 ACTG2 AGBL5 ANKS3 ATG7 ATRAID BAG2 BCL7C CACNA1C CAVIN3 CCDC102A CCDC148 CCDC198 CCDC92 CETN2 CFAP91 CLCF1 CNN1 COMMD6 CRIP2 CTF1 DALRD3 DNAJC4 DYNC2LI1 ECI1
EFEMP2 EMX2 ENKD1 FBXL22 FHL1 FUZ GLIS2 HCFC1R1 HNF1B HOXA3 HOXC4 IFT22 IFT43 ILK ITM2B JMJD8 JPH2 KANK2 KCNMB1 KCP KLHDC9 LDOC1 LIAT1 LMOD1 LRRC75B
LYG1 LYSMD4 METTL27 MIEF2 MMP24OS MRGPRF MYL6 MYL6B MYL9 MYOCD NBDY NEXN NPHP1 PAX2 PDLIM7 PIGQ PIH1D2 PJVK PKIG RAB34 RAB36 RAI2 RBPMS RDH5 RHEX
RRAS RSPH14 SELENOM SERTAD4 SLC2A11 SLC39A13 SPEG TACR2 TAF10 TGFB1I1 TMEM139 TNFRSF12A TNFSF12 TNFSF12-TNFSF13 TNFSF13 TPK1 TPM1 TPM2 TRAPPC1 TSPAN2 VASN VEGFB VPS37D ZNF358 ZNF580

Set: SERTAD4-AS1
